PMC3145766-pone.0022856.s007.xlsx-Down-reg-overrep-bp-BINGO-Unnamed 55
Homo sapiens, Enrichr library Rummagene signatures

Study: PMC3145766
Set type: gene sets mined from supplementary tables of open-access papers
Resource: https://rummagene.com/

Labelled down (11):
ATP11C, CBX5, CD74, COMMD4, KIAA1671, KRT7, NSUN7, NUMB, RARRES2, TJAP1, WDR70
